Organism: Homo sapiens
Source: Harmonizome dataset GWASdb SNP-Disease Associations
Set type: disease
Association: gene-disease associations by manual GWAS curation
Measurement: genetic association by data aggregation from genome-wide association and other genetic association studies

Genes (71):
F7 PROCR EDEM2 TRPC4AP MYH7B GSS ACSS2 MMP24 ABO PIGU ITCH F10 SURF4 CNBD2 GCKR PHF20 FER1L4 NFS1 UQCC1 ROMO1 CPNE1 RBM12 RALY SACK1C HNF4A
AHCY PROC ASIP EIF2S2 EIF6 GGT7 CHMP4B ERCC3 MAP3K2 GDF5 CYP27C1 VWF NCOA6 RBM39 ERGIC3 C20orf173 EPB41L1 AAR2 MYO7B CBFA2T2 SURF2 GPN1 IWS1 ZNF512 DLGAP4
SPATA31H1 CEP250 TP53INP2 APOA5 NDRG3 MTCL2 SLC4A1AP BAZ1B SPAG4 ZPR1 PRKCQ BUD13 EPB41L4A ASIC2 STAB2 ANKRD6 CDH2 VAV2 ESR1 DBH NRG1

Gene list: inherited blood coagulation disease
Link: http://jjwanglab.org/gwasdb/gwasdb2/gwasdb2/go_trait/DOID:2214
